Acetylsalicylic acid
Homo sapiens, Probes & Drugs

Targets (38):
- NAPRT (nicotinate phosphoribosyltransferase): biochemical pActivity 9.3
- CHRM1 (cholinergic receptor muscarinic 1): biochemical pActivity 5.65
- CASP3 (caspase 3): degrader, inhibitor
- ASIC3 (acid sensing ion channel subunit 3): blocker; biochemical pActivity 4.0
- EDNRA (endothelin receptor type A): inhibitor
- TNFAIP6 (TNF alpha induced protein 6): degrader, inhibitor
- AKR1C1 (aldo-keto reductase family 1 member C1): inhibitor
- PCNA (proliferating cell nuclear antigen): degrader
- PRKAG2 (protein kinase AMP-activated non-catalytic subunit gamma 2): activator
- HMGB1 (high mobility group box 1): biochemical pActivity 6.0
- CCND1 (cyclin D1): degrader
- BLM (BLM RecQ like helicase): biochemical pActivity 8.55
- TP53 (tumor protein p53): inducer
- GGT1 (gamma-glutamyltransferase 1): biochemical pActivity 4.44
- PRKAG1 (protein kinase AMP-activated non-catalytic subunit gamma 1): activator
- PRKAA2 (protein kinase AMP-activated catalytic subunit alpha 2): activator
- CASP1 (caspase 1): degrader, inhibitor
- NEU1 (neuraminidase 1): inhibitor
- PTGS2 (prostaglandin-endoperoxide synthase 2): inhibitor; covalent; biochemical pActivity 5.62
- LEF: biochemical pActivity 4.5
- KDM4E (lysine demethylase 4E): biochemical pActivity 4.47
- PRKAG3 (protein kinase AMP-activated non-catalytic subunit gamma 3): activator
- NFKBIA (NFKB inhibitor alpha): inhibitor
- ITGA2B (integrin subunit alpha 2b): biochemical pActivity 5.3
- ITGB3 (integrin subunit beta 3): biochemical pActivity 5.3
- HSD17B10 (hydroxysteroid 17-beta dehydrogenase 10): biochemical pActivity 4.4
- HSPA5 (heat shock protein family A (Hsp70) member 5): binding agent, inhibitor
- ESR1 (estrogen receptor 1): biochemical pActivity 4.82
- PRKAA1 (protein kinase AMP-activated catalytic subunit alpha 1): activator
- RPS6KA3 (ribosomal protein S6 kinase A3): inhibitor
- TSHR (thyroid stimulating hormone receptor): biochemical pActivity 7.3
- MYC (MYC proto-oncogene, bHLH transcription factor): degrader
- ALDH1A1 (aldehyde dehydrogenase 1 family member A1): biochemical pActivity 4.4
- HPGD (15-hydroxyprostaglandin dehydrogenase): biochemical pActivity 4.47
- PRKAB1 (protein kinase AMP-activated non-catalytic subunit beta 1): activator
- PTGS1 (prostaglandin-endoperoxide synthase 1): inhibitor; covalent; biochemical pActivity 4.94; cellular pActivity 5.38
- PRKAB2 (protein kinase AMP-activated non-catalytic subunit beta 2): activator
- HMGCR (3-hydroxy-3-methylglutaryl-CoA reductase): inhibitor
